Organism: Homo sapiens
Source: Harmonizome dataset PFOCR Pathway Figure Associations 2023
Set type: pathway

Genes (27):
- COL1A1 (collagen type I alpha 1 chain)
- SERPINE1 (serpin family E member 1)
- FN1 (fibronectin 1)
- ASPN (asporin)
- SULF1 (sulfatase 1)
- SMAD3 (SMAD family member 3)
- FLNC (filamin C)
- LUM (lumican)
- SMAD2 (SMAD family member 2)
- COL14A1 (collagen type XIV alpha 1 chain)
- EGFR (epidermal growth factor receptor)
- COL3A1 (collagen type III alpha 1 chain)
- TIMP2 (TIMP metallopeptidase inhibitor 2)
- IGFBP5 (insulin like growth factor binding protein 5)
- CS (citrate synthase)
- APP (amyloid beta precursor protein)
- MATN2 (matrilin 2)
- COL1A2 (collagen type I alpha 2 chain)
- OSMR (oncostatin M receptor)
- FBLN2 (fibulin 2)
- SLC7A1 (solute carrier family 7 member 1)
- TIMP1 (TIMP metallopeptidase inhibitor 1)
- KLF9 (KLF transcription factor 9)
- SMAD4 (SMAD family member 4)
- CCN2 (cellular communication network factor 2)
- ATP1A1 (ATPase Na+/K+ transporting subunit alpha 1)
- SERPINE2 (serpin family E member 2)

Gene set: PMC2799380__F6
Connective tissue associated signalling network common to various cardiac hypertrophy animal models and human cardiac disease (Pathway Figure Optical Character Recognition, )
Study: PMC2799380
Link: https://pfocr.wikipathways.org/figures/PMC2799380__F6.html
